# Erc1

Organism: Mus musculus
Source: miEAA, NPInter mature

microRNAs (3):
mmu-miR-320-3p mmu-miR-432 mmu-miR-760-3p
